Organism: Macaca mulatta
Source: Gene Ontology annotations
Aspect: molecular function
Evidence codes: IBA biological aspect of ancestor; IEA electronic annotation

Genes annotated directly (1):
- MTRR (5-methyltetrahydrofolate-homocysteine methyltransferase reductase): enables, IEA; IBA

GO term: [methionine synthase] reductase (NADPH) activity
Catalysis of the reaction: [methionine synthase]-cob(II)alamin + NADPH + H+ + S-adenosyl methionine = [methionine synthase]-methylcob(I)alamin + S-adenosylhomocysteine + NADP+.
Identifier: GO:0030586
Synonyms: [methionine synthase]-cobalamin methyltransferase (cob(II)alamin reducing) activity
Parent terms: is a oxidoreductase activity, acting on metal ions, NAD or NADP as acceptor
